GO term: oxidized purine DNA binding
Species: Homo sapiens
Database: Gene Ontology annotations
Description: Binding to a DNA region containing an oxidized purine residue.
Identifier: GO:0032357
Synonyms: oxidised purine DNA binding; oxidized purine base DNA binding; oxidized purine nucleobase DNA binding
Parent terms: is a oxidized DNA binding
Child terms with annotated genes: 8-hydroxy-2'-deoxyguanosine DNA binding (3)
Aspect: molecular function
Evidence codes: IBA biological aspect of ancestor; IDA direct assay

Genes annotated directly (6):
- MSH6 (mutS homolog 6): contributes to, IDA PMID:11756455; IDA PMID:11801590
- RPS3 (ribosomal protein S3): enables, IDA PMID:14706345
- RECQL4 (RecQ like helicase 4): enables, IDA (occurs in chromosome, telomeric region) PMID:22039056
- MSH2 (mutS homolog 2): contributes to, IDA PMID:11756455; IDA PMID:11801590
- OGG1 (8-oxoguanine DNA glycosylase): enables, IDA PMID:14706345
- MUTYH (mutY DNA glycosylase): enables, IBA

Shown not to apply (1):
- MSH3 (mutS homolog 3): contributes to, IDA PMID:11756455

Further genes annotated to more specific terms (3):
POT1 BLM WRN
